GO term: DNA endonuclease activity, producing 5'-phosphomonoesters
Species: Bos taurus
Database: Gene Ontology annotations
Description: Catalysis of the hydrolysis of ester linkages within deoxyribonucleic acids by creating internal breaks to yield 5'-phosphomonoesters.
Identifier: GO:0016888
Synonyms: endodeoxyribonuclease activity, producing 5' phosphomonoesters; endodeoxyribonuclease activity, producing 5'-phosphomonoesters
Parent terms: is a DNA endonuclease activity; is a hydrolase activity, acting on ester bonds
Child terms with annotated genes: deoxyribonuclease I activity (4); 5'-flap endonuclease activity (5); class II DNA-(apurinic or apyrimidinic site) endonuclease activity (1)
Aspect: molecular function
Evidence codes: IEA electronic annotation

Genes annotated directly (1):
- ENDOV (endonuclease V): enables, IEA

Further genes annotated to more specific terms (10):
APEX1, DICER1, DNA2, DNASE1, DNASE1L1, DNASE1L3, EXO1, FEN1, GEN1, SLX1A
